GO term: regulation of endocytosis
Species: Bos taurus
Database: Gene Ontology annotations
Description: Any process that modulates the frequency, rate or extent of endocytosis.
Identifier: GO:0030100
Parent terms: is a regulation of transport; is a regulation of cellular component organization
Regulates: regulates endocytosis
Child terms with annotated genes: negative regulation of endocytosis (22); positive regulation of endocytosis (68); regulation of receptor-mediated endocytosis (45); regulation of pinocytosis (6); regulation of phagocytosis (47); regulation of synaptic vesicle endocytosis (10); regulation of ubiquitin-dependent endocytosis (1); regulation of caveolin-mediated endocytosis (4)
Aspect: biological process
Evidence codes: IBA biological aspect of ancestor; IEA electronic annotation; ISS sequence or structural similarity

Genes annotated directly (7):
- PACSIN1 (protein kinase C and casein kinase substrate in neurons 1): involved in, IBA
- OPHN1 (oligophrenin 1): involved in, IBA; IEA
- ARFGAP1 (ADP ribosylation factor GTPase activating protein 1): involved in, IBA
- PLLP (plasmolipin): acts upstream of or within, ISS
- STON1 (stonin 1): involved in, IEA; IBA
- RAB4A (RAB4A, member RAS oncogene family): involved in, IBA
- SGSM3 (small G protein signaling modulator 3): involved in, ISS; IEA

Genes annotated directly: involved in, IEA (10):
- ARAP1 (ArfGAP with RhoGAP domain, ankyrin repeat and PH domain 1)
- BIN1 (bridging integrator 1)
- HIP1R (huntingtin interacting protein 1 related)
- LRP1 (LDL receptor related protein 1)
- PICALM (phosphatidylinositol binding clathrin assembly protein)
- PTPN1 (protein tyrosine phosphatase non-receptor type 1)
- RUFY1 (RUN and FYVE domain containing 1)
- SNX12 (sorting nexin 12)
- STON2 (stonin 2)
- SYT7 (synaptotagmin 7)

Further genes annotated to more specific terms (114):
- AAK1 (AP2 associated kinase 1)
- ABCA13 (ATP binding cassette subfamily A member 13)
- ACTB (actin beta)
- ACTG1 (actin gamma 1)
- ADIPOQ (adiponectin, C1Q and collagen domain containing)
- AHSG (alpha 2-HS glycoprotein)
- ALOX15 (arachidonate 15-lipoxygenase)
- ANGPT1 (angiopoietin 1)
- ANKRD13A (ankyrin repeat domain 13A)
- ANKRD13B (ankyrin repeat domain 13B)
- ANKRD13D (ankyrin repeat domain 13D)
- APLN (apelin)
- APOA1 (apolipoprotein A1)
- APOA2 (apolipoprotein A2)
- APOC2 (apolipoprotein C2)
- APOE (apolipoprotein E)
- APPL2 (adaptor protein, phosphotyrosine interacting with PH domain and leucine zipper 2)
- ARF1 (ADP ribosylation factor 1)
- ARRB1 (arrestin beta 1)
- ARRB2 (arrestin beta 2)
- ATAD1 (ATPase family AAA domain containing 1)
- BICD1 (BICD cargo adaptor 1)
- BMP2K (BMP2 inducible kinase)
- C3 (complement C3)
- CAMK1D (calcium/calmodulin dependent protein kinase ID)
- CCDC32 (coiled-coil domain containing 32)
- CD47 (CD47 molecule)
- CD63 (CD63 molecule)
- CDC42 (cell division cycle 42)
- CL43 (collectin-43)
- CL46 (collectin -46)
- CLEC7A (C-type lectin domain containing 7A)
- CLIP3 (CAP-Gly domain containing linker protein 3)
- CLN3 (CLN3 lysosomal/endosomal transmembrane protein, battenin)
- CLU (clusterin)
- COLEC11 (collectin subfamily member 11)
- CYBA (cytochrome b-245 alpha chain)
- DGKD (diacylglycerol kinase delta)
- DGKQ (diacylglycerol kinase theta)
- DKK1 (dickkopf WNT signaling pathway inhibitor 1)
- DLL1 (delta like canonical Notch ligand 1)
- DOCK2 (dedicator of cytokinesis 2)
- DRD4 (dopamine receptor D4)
- DYSF (dysferlin)
- E1BEZ9
- EPHA3 (EPH receptor A3)
- F2RL1 (F2R like trypsin receptor 1)
- FCGR2A (Fc fragment of IgG receptor IIa)
- FCGR2B (Fc gamma receptor IIb)
- FLOT1 (flotillin 1)
- GREM1 (gremlin 1, DAN family BMP antagonist)
- GSG1L (GSG1 like)
- HCK (HCK proto-oncogene, Src family tyrosine kinase)
- HIP1 (huntingtin interacting protein 1)
- IL15 (interleukin 15)
- IL2RB (interleukin 2 receptor subunit beta)
- IL2RG (interleukin 2 receptor subunit gamma)
- IQSEC3 (IQ motif and Sec7 domain ArfGEF 3)
- LETMD1 (LETM1 domain containing 1)
- LOC786363 (tumor susceptibility gene 101 protein)
- LRPAP1 (LDL receptor related protein associated protein 1)
- LRRK2 (leucine rich repeat kinase 2)
- LRSAM1 (leucine rich repeat and sterile alpha motif containing 1)
- LYAR (Ly1 antibody reactive)
- MAGI2 (membrane associated guanylate kinase, WW and PDZ domain containing 2)
- MBL1 (mannose binding lectin 1)
- MBL2 (mannose binding lectin 2)
- MERTK (MER proto-oncogene, tyrosine kinase)
- MYO18A (myosin XVIIIA)
- NCKAP1L (NCK associated protein 1 like)
- NOC4L (nucleolar complex associated 4 homolog)
- NR1H3 (nuclear receptor subfamily 1 group H member 3)
- NUMB (NUMB endocytic adaptor protein)
- PARK7 (Parkinsonism associated deglycase)
- PICK1 (protein interacting with PRKCA 1)
- PIP4P2 (phosphatidylinositol-4,5-bisphosphate 4-phosphatase 2)
- PIP5K1C (phosphatidylinositol-4-phosphate 5-kinase type 1 gamma)
- PLCG2 (phospholipase C gamma 2)
- PPP3CB (protein phosphatase 3 catalytic subunit beta)
- PPT1 (palmitoyl-protein thioesterase 1)
- PRKACA (protein kinase cAMP-activated catalytic subunit alpha)
- PRL (prolactin)
- PROM2 (prominin 2)
- PRTN3 (proteinase 3)
- PTPRC (protein tyrosine phosphatase receptor type C)
- PYCARD (PYD and CARD domain containing)
- RAB21 (RAB21, member RAS oncogene family)
- RAB31 (RAB31, member RAS oncogene family)
- RABEP1 (rabaptin, RAB GTPase binding effector protein 1)
- RAC1 (Rac family small GTPase 1)
- RACK1 (receptor for activated C kinase 1)
- SCAMP5 (secretory carrier membrane protein 5)
- SDCBP (syndecan binding protein)
- SELE (selectin E)
- SFTPD (surfactant protein D)
- SIRPA (signal regulatory protein alpha)
- SMPD1 (sphingomyelin phosphodiesterase 1)
- SNCA (synuclein alpha)
- SNX3 (sorting nexin 3)
- SRC (SRC proto-oncogene, non-receptor tyrosine kinase)
- STAT3 (signal transducer and activator of transcription 3)
- SUSD4 (sushi domain containing 4)
- SYK (spleen associated tyrosine kinase)
- TAMALIN (trafficking regulator and scaffold protein tamalin)
- TBC1D5 (TBC1 domain family member 5)
- TFR2 (transferrin receptor 2)
- TGM2 (transglutaminase 2)
- TOR1A (torsin family 1 member A)
- TREM2 (triggering receptor expressed on myeloid cells 2)
- TULP1 (TUB like protein 1)
- UBQLN2 (ubiquilin 2)
- UNC119 (unc-119 lipid binding chaperone)
- USH1G (USH1 protein network component sans)
- WDR54 (WD repeat domain 54)
